Gene set: Familial symmetric lipomatosis
Species: Homo sapiens
Database: Enrichr library Rare Diseases AutoRIF Gene Lists
Set type: genes associated with a disease
Resource: https://amp.pharm.mssm.edu/geneshot/

Genes (12):
- BCR (BCR activator of RhoGEF and GTPase)
- FBN1 (fibrillin 1)
- AKT2 (AKT serine/threonine kinase 2)
- PSMB8 (proteasome 20S subunit beta 8)
- MT-ND6 (mitochondrially encoded NADH dehydrogenase 6)
- AGPAT2 (1-acylglycerol-3-phosphate O-acyltransferase 2)
- BANF1 (barrier to autointegration nuclear assembly factor 1)
- LIPE (lipase E, hormone sensitive type)
- GHRH (growth hormone releasing hormone)
- MFN2 (mitofusin 2)
- PRKN (parkin RBR E3 ubiquitin protein ligase)
- CIDEC (cell death inducing DFFA like effector c)
